cerebellar mossy fiber
Homo sapiens, Harmonizome dataset GO Cellular Component Annotations 2015

An axon arising from cerebellar projecting cells in the cochlea, vestibular nuclei, spinal cord, reticular formation, cerebellar nuclei and basilar pontine nuclei. Mossy fibers enter through all three cerebellar peduncles and send collaterals to the deep cerebellar nuclei, then branch in the white matter and terminate in the granule cell layer. Through this branching, a given mossy fiber can innervate several folia. Mossy fibers synapse on granule cells. The synaptic contacts are made at enlargements along the length of the mossy fiber called mossy fiber rosettes. The enlargements of the rosettes give the axons as mossy appearance in Golgi stained preparations. (Gene Ontology, GO_0044300)

Link: http://amigo.geneontology.org/amigo/term/GO:0044300
Set type: cellular component

Genes (7):
BIN1, DAB2IP, DLG4, LRRC4B, NFIB, SLC17A7, SYDE1
